Organism: Homo sapiens
Source: ChEA3 tissue library, other lower GI
Content: genes co-expressed with the factor in samples of this tissue

Co-expressed genes (300):
CDC37, SGSM3, AUP1, RHOT2, CIRBP, INTS11, PTOV1, TPI1, HMG20B, GSTK1, ZFTRAF1, IRF3, FASTK, MAN1B1, OAZ1, SRRT, GPS1, TRMT2A, CSNK1D, PPP2R1A, QTRT1, CORO1B, ARFGAP1, PRKCSH, NDUFV1,
GUK1, SLC35A4, SGTA, INO80E, FKBP8, SCAMP4, MBD3, CDK10, PPIB, DPP3, DDX39A, COASY, CFL1, RNPS1, CD2BP2, UBXN6, PSMC5, RPL12, STX4, PTPN18, UCKL1, EEF1D, CD151, RPL18A, GTPBP6,
RPS11, AKR1A1, PIGQ, ERGIC3, PSMD4, LONP1, RPL27A, SF3B2, DHX30, PABPN1, PGAP3, TMEM129, BAX, NPEPL1, RPS25, TUFM, BUD23, USF2, RANBP3, POLR2H, ATP13A1, CYC1, MRPL28, RPL11, SKIC2,
ACTR1B, PRDX5, PTPA, BTBD2, EMC10, ARHGDIA, RUVBL2, DUS1L, THAP4, GNB2, RPL29, RBM10, CCDC22, DDX54, DDX56, MDK, PUF60, ATP5MC2, MTG1, SH2B1, NAT9, ID3, JTB, CTDSP1, PEX6,
XAB2, FLOT1, FASTKD4, LMF2, PPP1CA, UBB, ADAM15, TCF25, TADA3, RPS14, CENPT, PSMA7, APBB3, CST3, PSMB4, LGALS3BP, SAFB, EDF1, GSDMD, PSMD3, MED16, PRMT1, RNH1, RFNG, ZBTB48,
BCKDK, RHOC, EIF3I, PARK7, WDR13, SPOUT1, MCRS1, LSM4, POLR2E, SF3B5, PSMD13, MIIP, ECHS1, STIP1, CYBC1, NUDC, EIF3G, DNPEP, BCAT2, SELENOO, SELENOW, RPS10, RPS28, GGA1, CISD3,
TAGLN2, TUBB4B, NELFB, GSTP1, SPSB3, AP5Z1, TNIP2, NCAPH2, VARS2, SUPT5H, HSPB1, SLC25A6, ARF5, RPL13A, SMPD4, CHMP1A, NACA, NUDCD3, ASCC2, GMPPA, MAP2K2, DYNLL1, SLC75A1, STK25, POLRMT,
RPL7A, COX4I1, GPAA1, EIF5A, TP53I3, NR1H2, CAPN1, BRAT1, TXN2, TIMM44, ARPC4, CLASRP, DPP7, PRDX2, SNX17, TMEM259, PNKD, ZC3H18, RNF167, BCS1L, PIH1D1, HMOX2, MPND, STRA13, RALY,
RPL31, SDR39U1, PSMC3, PMVK, SUGP1, BAG6, CLTA, RABL6, WDR45, ATG4B, TELO2, FAAP100, CCT3, STOML2, PGLS, RPS3, TRAP1, NAGK, CCDC12, SCYL1, RAB11B, MXD4, PSME2, CHID1, COX6A1,
PES1, COPE, POLD2, NME2, EIF3C, TMEM161A, PFDN5, RPS20, RPL19, DYNC2I2, CDK11B, SEC13, SOD1, TMEM222, GPR108, SNRPB, LMAN2, NOC2L, ERP29, CSNK1E, PRKRIP1, STX10, SPPL2B, TJAP1, NSMF,
PSMB1, CNPY3, PDAP1, RPL10A, MRPS7, COX7C, MDH2, SART1, CIB1, SARS2, ARFRP1, TBC1D17, PAXX, ELAC2, PRPF6, TMED9, SLC35H1, EVL, CHLSN, SSR4, FPGS, CRELD2, GOLGA2, BOP1, DBI,
NPRL3, TRMT1, RPS19BP1, RPS9, RPS21, RBCK1, RPL36, SH3GLB2, RGL2, PPAN, BTF3, DUS3L, RNF40, RPL23A, ARFIP2, ELOB, P4HTM, FUZ, FAU, TMEM219, THOC6, WASH6P, ATP6V0D1, URM1, AGAP3

Transcription factor: CXXC1 (CXXC finger protein 1)
